Organism: Homo sapiens
Source: miEAA, miRTarBase mature

microRNAs (8):
hsa-miR-4635, hsa-miR-3142, hsa-miR-1245b-5p, hsa-let-7b-5p, hsa-miR-4709-3p, hsa-miR-1-3p, hsa-miR-4480, hsa-miR-197-3p

microRNA set: PLCB3
